female genitalia development
Rattus norvegicus, Gene Ontology annotations

The process whose specific outcome is the progression of the female genitalia over time, from formation to the mature structure.

Identifier: GO:0030540
Synonyms: female genital development
Parent terms: is a genitalia development; part of female sex differentiation
Child terms with annotated genes: female genitalia morphogenesis (3); vagina development (12)
Aspect: biological process
Evidence codes: IEA electronic annotation; IEP expression pattern; ISO sequence orthology; ISS sequence or structural similarity

Genes annotated directly (7):
- Stra6 (signaling receptor and transporter of retinol STRA6): involved in, ISO
- Tbx3 (T-box transcription factor 3): involved in, ISS; IEA; ISO
- Srd5a1 (steroid 5 alpha-reductase 1): involved in, IEP PMID:9142501; IEA
- Chd7 (chromodomain helicase DNA binding protein 7): acts upstream of or within, ISO
- Srd5a2 (steroid 5 alpha-reductase 2): involved in, IEP PMID:9142501; IEA
- Npr2 (natriuretic peptide receptor 2): involved in, ISO
- Cyp19a1 (cytochrome P450, family 19, subfamily a, polypeptide 1): acts upstream of or within, ISO

Further genes annotated to more specific terms (14):
Axl, Bak1, Bax, Esr1, Esr2, Fgf10, Lhx1, Lrp2, Mertk, Rbp4, Tacr3, Tp63, Tyro3, Wnt5a
